Disease: MASA syndrome
Species: Homo sapiens
Database: GenCC gene-disease validity submissions
Identifier: MONDO:0010559

Genes (1):
- L1CAM (L1 cell adhesion molecule): strong (x-linked, Genomics England PanelApp); supportive (x-linked, Orphanet) PMID:20301657
